Organism: Homo sapiens
Source: Enrichr library COMPARTMENTS Curated 2025
Set type: proteins located in a subcellular compartment
Resource: https://compartments.jensenlab.org/Search

Genes (396):
AAAS, ABCF1, ABL1, ACKR2, ADRA1A, ADRA1B, AEN, AGFG1, AGPAT3, AGPAT5, AHCTF1, AK9, AKAP6, AKIRIN1, ALOX5, ALOX5AP, ANKRD17, ANXA11, ANXA4, APEH, APP, ARL6IP6, ATF6, ATP11B, ATP1B4,
ATP5MF, ATRAID, BAX, BCL2, BICD2, BNIP1, BNIP2, BNIP3, BNIP3L, BRIP1, BROX, BUB1B-PAK6, CALR, CALR3, CASC3, CBX3, CBX5, CC2D1B, CCAR1, CCND2, CDH5, CDK4, CEMIP, CENPF, CENPV,
CEP128, CEP131, CETN2, CETN3, CHMP1A, CHMP1B, CHMP2A, CHMP2B, CHMP4B, CHMP4C, CHMP5, CHMP6, CHMP7, CLCA2, CLIC1, CLMN, CNEP1R1, CPNE1, CREB3L4, CSE1L, CTDNEP1, CUEDC2, DCTN1, DCTN5, DDX19B,
DES, DHCR7, DHRS2, DHX37, DISP3, DMPK, DNAJB12, DNAJB2, DNAJC2, DNASE1, DPY19L2, DTL, DTX2, DUSP2, DUX4, EIF5AL1, EMD, ENO1, ENY2, EPC1, EPHA3, FAM156A, FAM156B, FAM209A, FAM209B,
FBXW11, FXR1, FZR1, GAPDH, GATA6, GCH1, GCHFR, GHRHR, GLE1, GNAZ, GOLT1A, GPER1, GRK5, GTF3C3, GTPBP4, GUCY2D, GUCY2F, HABP4, HACD3, HAX1, HOXA7, HTATIP2, IFI27, INPP4A, IPO11,
IPO5, IPO7, IPO8, IPO9, IRAG2, ITGB4, ITPR3, ITPRIP, ITSN1, JPT1, KASH5, KLHDC2, KLK6, KPNA1, KPNA2, KPNA3, KPNA4, KPNB1, LBR, LEMD2, LEMD3, LMNA, LMNB1, LMNB2, LMNTD1,
LMO7, LPIN1, LRIF1, LRPPRC, LRRC59, LTC4S, LYPLA1, MACO1, MAD1L1, MAD2L1, MAD2L1BP, MAJIN, MAPK3, MATR3, MCM3AP, MGST2, MGST3, MINDY3, MINDY4, MLIP, MLXIPL, MPL, MRGPRF, MRPS14, MRPS23,
MTA1, MTMR6, MTMR9, MTOR, MX1, MX2, MYC, MYO6, MYOF, MYORG, NAPEPLD, NDC1, NELL1, NEMP1, NEMP2, NLRP10, NPAP1, NPC1, NPIPB3, NR4A1, NRM, NRXN1, NSMF, NUDT9, NUP107,
NUP133, NUP153, NUP155, NUP160, NUP188, NUP205, NUP210, NUP210L, NUP214, NUP35, NUP37, NUP42, NUP43, NUP50, NUP54, NUP58, NUP62, NUP85, NUP88, NUP93, NUP98, NUTF2, NXT1, NXT2, OSBPL3,
OSBPL6, OSBPL7, PAFAH1B1, PARP1, PARP11, PARP16, PARP6, PARP8, PCID2, PCM1, PGRMC2, PHF11, PHF20, PHF8, PKN1, PLA2G4A, PLA2G4C, PLAAT1, PLAAT3, PLPP6, PLPP7, PLRG1, PML, POLA1, POLR2M,
POM121, POM121C, POM121L2, POMZP3, PRICKLE1, PRNP, PSEN1, PSEN2, PTGER3, PTGS2, PUM2, RAB40B, RAN, RANBP1, RANBP17, RANBP2, RANBP3, RANBP3L, RANGAP1, RAP1GAP2, RB1CC1, RBM15B, RBMX2, RCC1, REPIN1,
RETSAT, RGPD1, RGPD2, RGPD3, RGPD4, RGPD5, RGPD6, RGPD8, RNASE7, RNF103-CHMP3, RNF123, RNF43, RNF6, ROGDI, RTEL1, RTN4, S100A6, SCAI, SCRN1, SDCBP, SEC13, SEH1L, SENP1, SENP2, SEPHS1,
SERPINA2, SH3BGRL2, SH3D19, SIGMAR1, SIRT1, SLC16A3, SLC30A1, SLC67A1, SLC75A1, SMAD1, SMAD3, SMOX, SMPD4, SNUPN, SORL1, SPAG4, SPAST, SPATA46, SPNS1, SREBF1, SULT1E1, SUMO1, SUN1, SUN2, SUN3,
SUN5, SURF4, SYNE1, SYNE2, SYNE3, SYNE4, TAF3, TBC1D20, TENT4A, TEPSIN, TERB1, TERB2, THAP7, TM7SF2, TMC6, TMC8, TMEM120B, TMEM147, TMEM168, TMEM170A, TMEM18, TMEM201, TMEM33, TMEM38A, TMEM38B,
TMEM43, TMEM53, TMEM97, TMPO, TMX4, TNKS, TNKS2, TNMD, TNPO3, TNRC18, TOR1A, TOR1AIP1, TOR1AIP2, TOR1B, TOR2A, TOR3A, TOR4A, TPR, TREX1, TRIM27, TUBB, TXLNG, TXNL4A, TYRO3, UBE2I,
UGT2B28, UNC50, UTP18, VPS4A, VPS4B, VRK2, WDFY3, WDR3, WTAP, XPO1, XPO4, XPO7, XPOT, YEATS4, ZBED1, ZBTB1, ZC3HC1, ZNF224, ZNF354C, ZNF383, ZNF547

Set: NUCLEAR ENVELOPE
